Organism: Mus musculus
Source: Gene Ontology annotations
Aspect: biological process
Evidence codes: IEA electronic annotation; ISO sequence orthology

Genes annotated directly (3):
- Pid1 (phosphotyrosine interaction domain containing 1): involved in, IEA; ISO
- Parp1 (poly (ADP-ribose) polymerase family, member 1): involved in, ISO
- Entpd1 (ectonucleoside triphosphate diphosphohydrolase 1): involved in, ISO

Further genes annotated to more specific terms (1):
- Atp5if1 (ATP synthase inhibitory factor subunit 1)

GO term: negative regulation of ATP biosynthetic process
Any process that stops, prevents or reduces the frequency, rate or extent of ATP biosynthetic process.
Identifier: GO:2001170
Synonyms: negative regulation of ATP anabolism; negative regulation of ATP biosynthesis; negative regulation of ATP formation; negative regulation of ATP synthesis
Parent terms: is a negative regulation of purine nucleotide biosynthetic process; is a negative regulation of ATP metabolic process; is a regulation of ATP biosynthetic process
Regulates: negatively regulates ATP biosynthetic process
Child terms with annotated genes: negative regulation of mitochondrial ATP synthesis coupled proton transport (1)
